Set: ALX1
Species: Mus musculus
Database: Enrichr library JASPAR PWM Mouse 2025
Set type: genes with a predicted binding motif of a transcription factor near the promoter
Resource: https://jaspar.elixir.no/

Genes (1916):
Or52a5, Naa35, Hey1, Osbpl1a, Slc11a2, Ssr2, Or52w1, Macc1, Or10a2, Ppt1, Asdurf, Galnt5, Clxn, Adam7, Or2a14, Smarcad1, Or4s2, Fpr2, Rsph4a, Mrpl54, Klrc1, Ndufs8, Derl1, Gtf3c6, Pon2,
Rad51ap2, Myog, Mmrn1, Add3, Impdh2, Flrt2, Or10w1, Sema3a, Nrn1, Cidec, Mrps21, Zfp146, Rnf212, Ppp4r1, Rpl15, Sirpb1a, Or6n1, Pcdhb7, Adi1, Cyb5r1, Psmc1, Pced1b, Dnah12, Prodh2, Mettl8,
Mageb18, Hopx, Atp23, DEFB124, Cubn, OR5AC2, Ntn1, Tmub2, ZNF780A, Mpz, Rpl28, Nlrp9b, Vps37c, Tmem258, Ostc, Stx18, Itgb1, Cep57, ZNF233, Dcn, Rnf7, Matcap2, Ddi2, Actr8, Capza2,
Ttc23l, Nox4, Cfap126, Ccdc6, Tsen15, Evi5, Lrrc10, Itih1, NOMO3, Tex13d, Hif1an, Mepe, Siglecl1, Prtg, Clca2, Ezr, Drd3, Immp2l, Zranb1, Xirp2, Hexim2, MBD3L5, OR51C1, RFPL4AL1, Kidins220,
Ifit3, Pnma5, Potefam1, Ankrd44, Cct4, Or8j3, Or2l13, Tsc1, Nms, Epyc, Nt5m, Agmo, Ncam1, Slc67a2, GTF2H2C, Fign, Dip2c, KRTAP5-11, HBE1, Ush2a, Psmd11, Yipf7, Slc4a10, Mad1l1, Pcdhb5,
Tmem107, Prdx5, Clec16a, Abcb7, Il17d, Sf3b4, Pcdhga8, Zscan25, Serpinb12, Grem2, Ap4s1, Cd109, OR5B2, Gja1, SFTPA2, Tsc22d2, MAGEC3, Ucma, Or51f2, Immt, Kcne1, Trim7, Ear3, Or6k3, GNG5B,
Saysd1, Glyat, OR5K4, Sycp2, Anxa1, Gfral, Rbm24, Ints4, Ampd1, ZNF446, Runx2, Slc7a13, Nedd9, Astl, Gnat3, Pcdhb1, Grxcr2, Tmem225, Catspere1, Crebrf, Prr11, Grid2, Engase, Pcdhgb7, OR4A16,
Dyrk1b, Smarcal1, Nipsnap3a, Lpar4, Raver2, Thumpd2, SSX4B, Hormad2, Polr3b, Trim31, Drc8, CLDN34, Pcdha3, Krt33a, Tmem81, Tmem168, Endod1, Il1rapl2, TAS2R4, Tmprss11d, H1f1, Olr1, Gmnc, Pmel, Ccnt1,
SLCO1A2, Spink1, PWWP4, Tcea1, Kptn, Pdhx, Ndnf, Dtymk, Tnfaip6, Or5d3, Zc3h7b, Asxl2, Gapdh, Thbs2, Bche, Ugt2a2, Slc25a15, Tph2, Ubqln2, Neurod1, ACSM2B, Kcna1, Larp6, Cnnm1, Spata13,
Lrrc39, Dennd4a, Apool, Or10j5, LOC112694756, Abcc2, Cyp4v3, Plet1, Pmp2, Evi2b, Mettl24, Cfhr1, Trat1, Pcsk9, Dnajc5, Ube2d3, UGT1A3, Gpr18, Ascc2, N4bp2, Frat1, Crisp2, Pura, Rcbtb2, OR5P3,
Tchhl1, Gnrhr, Rhog, Pkig, Eif1ax, Or13g1, GPR75-ASB3, Kmt5c, Mc2r, KRTAP4-3, Gpatch2, Clasp1, Gtpbp10, Haus1, Or8u3, Palld, Or4b1, Or52n4, Ankrd49, Prkab1, RNASET2, Arl13a, Pikfyve, Hoxa2, Hjurp,
Slc39a12, CES2, KHDC1L, Spink8, SPIN2B, Clint1, Anapc4, Sytl5, Atp11b, Klhl8, Filip1l, Il18rap, Psmd14, Pzp2, Itm2c, Aasdh, Spdl1, Ccdc178, Or2b11, Tram1l1, Tcf20, Pnma8b, Magea10, Slc14a2, Adarb2,
Taf5, Rxfp1, Tuba1b, Cox7a2l, Rimkla, Sub1, Rbbp6, Or52n5, Rbis, Sarnp, H2ap, Enpp3, Tceal9, Tspyl4, Or51e2, Fam229b, DEFB116, Sell, Zc3hc1, Apex2, Gtf2e2, Il17f, Kif18a, Slc25a43, ALPP,
Pi4k2a, Spidr, Ctbs, Prl, Vxn, Or6n2, Mettl17, H2aj, Lipt2, Csn1s1, Ifnb1, Mbl2, Gne, Ccl28, Nbdy, Ptgs2, FMC1-LUC7L2, Atat1, CYP2A7, Smim9, SERPINA3, Pcdhga10, Eps15, B3galt2, Krt222,
Bclaf3, Metap1, Stx7, Sqle, SLCO6A1, OR5T3, Chrm2, Cxcr5, Msh2, Srpx2, Flg2, Pgap1, TRIM6-TRIM34, Larp4, Sertm2, Or51q1, Adcy8, Tenm4, CYP3A5, Mmp13, Col25a1, Dars2, Capn7, Rag2, Acaca,
Nudt1, Rhbdd2, Muc15, Gosr1, Or4a47, Pate4, Mrpl13, Gripap1, Hook3, Adam28, Ift57, Dcun1d1, Ndst4, Commd3, OR8K5, Aldh9a1, Zfp354c, Sdf2, Upk1b, Med12, OR10K1, Trim29, Brca2, Gdap1, Hmmr,
Suclg1, Lrrc49, Or6x1, Tmem45a, Hoxb7, Pcdhb4, Haus3, Idh1, Or2t1, Msx2, Klk1, Plscr1, Tpbg, Dync1i2, Rad51b, Tmem214, Pdcl, Or4k5, Fpr1, Mmp28, Gdnf, Cables1, OR7A17, Spam1, Zcchc13,
Msantd5, Cops3, REG1A, Grb14, Lsm14a, Agtr1a, Ppm1h, Srgap1, Gp2, Tmem217, Usf1, Tspan2, Pdgfrl, Or13c3, Zkscan1, Ksr2, Nwd2, Prr27, Spmip1, XNDC1N, Yipf4, Fam53a, Rbmx, Lap3, Radx,
LY6S, Dnttip2, Glmn, Psen2, Fbxl4, Ift74, Errfi1, Pnpla8, Birc6, KRTAP4-5, Or2a12, PRAMEF7, Crisp3, CCL23, Or1b1, Fry, Mfsd12, Cycs, Abcb5, Ccdc125, Ttf2, Atxn2, Ugt1a7c, Tirap, FAM9B,
Bbs2, Cpxcr1, Tnfsf13b, Sar1a, Or10g3, Lce1m, Trp53rkb, Tmem167, Ppm1k, ZNF180, Ssmem1, Atp5f1a, Actbl2, Hacl2, Daam1, Fsbp, Ubxn11, Dhx32, Rad18, STEAP1B, Il34, Tmprss4, Sass6, Egfl7, Imp4,
Pcdha2, Hprt1, TAS2R41, H2al3, Adgrf5, Cox7b2, Or8i2, Srfbp1, Acot1, Or5i1, Xbp1, Mapre2, E2f2, Atoh7, Or10q1, Mug2, Hipk4, Mbd1, OR52I1, Lig4, Myf5, Ap4e1, Or5d18, Or4k1, Or5b21,
Mysm1, Idi1, SPATA31F1, Mrpl15, Lcn8, Il1r1, Mat2b, Tmem14a, Or5an1, Tmem260, Hsd17b4, OR7D4, Cerkl, Atp2b4, Arid5a, Ccdc68, ISOC2, Arhgap29, Adam29, Neu4, Gmps, Rexo5, Mre11a, Serinc3, Vamp4,
Krtap27-1, Ms4a2, Ccdc201, Or11h7, Serpinb6a, Col16a1, F9, Atp13a4, Mrps35, Mroh9, Gpx6, Lrrfip2, Cyp7a1, Stap1, Fshb, Cabin1, Med19, Leprot, Mfsd2a, Fat1, SERPINB3, Slc35a2, Adamts9, Dpy30, Slc5a2,
Tmc1, Zfp217, Ptgr2, Iqcg, Trpc5os, Serpinb7, Or5ar1, Tex26, Ccdc184, Mttp, Tdg, Galr2, Rcc1, Myd88, Ergic2, Mrpl41, Fanci, Fabp3, Spats2l, Patj, Usp48, Mpc1l, Fcgrt, Cnot7, Ska2,
Tpp2, Gyg1, Lipf, Miox, Cxxc1, Brd9, Or8b3, Or6c74, Cab39l, Spta1, Veph1, Adhfe1, Rb1cc1, Or52b6, Gcg, Borcs7, Slc12a9, Pcdhga3, Thada, Tmprss11f, Plscr5, Ficd, Pcdhgb5, KIAA0408, Col4a4,
Cylc1, Nif3l1, Slc7a8, Setx, Lipm, Catsperb, Lars1, Nme7, Lrrc3b, Sh3d19, Cysltr1, DEFB107A, Angptl3, Adgb, OR8G3, Dcbld2, Gpr85, Or13d1, Fam241a, Arl13b, Churc1, Tceal6, Mycbp, Sft2d1, Nars2,
Hc, Rpl35a, Or4d11, Mrpl35, Tnrc6a, Nup160, Cabyr, Or51g1, Or52r1, Synpo2, Fbxw20, Tm4sf4, Cdh12, Rhag, Soat1, Eml4, Gpx1, Mettl15, Or51g2, Clrn1, Ctnnd1, Atg13, Rnf121, Rpl29, Cd160,
Rgs18, Zfand6, Sult1e1, Jam2, Gpr22, Or4n5, OR4F29, Senp2, Smim13, OR2T5, Wdr11, Pmp22, Pxmp2, Flt4, Klrb1, ST20-MTHFS, Tes, Cpeb3, Ndufaf1, Pard3, LYZL2, Mia3, Crygc, OR2T7, Ugt2a1, Abtb3,
Or1s2, Pou3f4, Vapb, Siah3, Cfap44, Or4e2, Tatdn1, Strc, Ice2, Myh7b, Cog3, Mtpap, Elapor2, Slc39a8, Gpm6a, Noxred1, Trim5, E2f5, Smpx, Lpin2, RBMY1D, Zfp239, Odam, Elmo2, Il7r,
Ahcyl2, Or5m11, Cep70, OR13C8, CHURC1-FNTB, Alas2, Acot13, Sfmbt2, Tmprss11e, Ppp6r2, OR8G5, OR10AG1, Mynn, Smox, F13b, Gtf3c3, Rlig1, Arhgap36, Col3a1, Efcab5, Polk, Slc1a1, Timm21, Sdha, OR10H3,
Wdr44, Sgk1, Gbp2, Prpf40b, Spink14, Desi2, Cd5l, Tmem243, Spcs2, Il21, Sall4, OR4C16, Scml2, Med30, OR14A2, Acadl, Kcnj13, Pcdhga5, OR2L8, Redic1, Pcdha1, Zbtb24, TP63, Or2t6, Polr1e,
Dnajc18, Grpel1, Eif1, Slc17a4, Atp11c, OR56B4, Lrrc47, Ndst3, Tas2r146-ps1, Or8b8, Phf11, Muc19, Ice1, Cd209a, Cnbd2, Spata9, Ect2l, Spx, Manbal, Med24, Fhit, Angel2, DNAH7, Or4c11, Mindy4b-ps,
Hmces, Phox2b, Mrps31, Atf7ip, Rnf17, Or51b6, Cyb5a, Zfp281, Bpnt1, Trim52, Uxt, Dck, H2bc13, Strit1, Bhlhe41, Ube2e3, Gask1b, Slc10a2, Krt28, Haus5, Or8b12, Ermap, Bloc1s6, Cox16, TAS2R7,
DEFB105B, Cgrrf1, Appl2, Glipr1l1, Dbx2, Top2a, Akr1b1, Mgam2-ps, Hoxc6, Or52b4, Qtrt2, TAAR8, TAS2R10, Bhmt, Pcyt1b, Pclaf, Hnrnpc, Defa6, Pstpip2, TAS2R13, Cdr2l, Med17, Mat1a, Ubl4a, Rpl36al,
Or1j4, Kif14, C1qtnf7, Mlip, Zfp212, Pxt1, Zfp775, Lipt1, Zfp462, Sec31a, Sem1, Vma22, Cbr4, Gramd2b, S1pr1, Pdlim3, C4bp, OR2AK2, Gngt1, Eomes, Trim26, Baz1a, Adgrf3, Tcerg1, OR10H2,
Olfm3, Epc2, Adh7, Hdgfl2, Cnga1, LPA, Cs, Lyrm2, Dlc1, Pcdhga7, OR12D3, OR5J2, Foxn3, Arap1, Enam, Emp1, Or8a1, Dnaaf19, Cxcl10, Cwf19l2, Atp6ap2, Vpreb1a, Otogl, Rp1l1, Gpr107,
Anxa3, Serpini2, Nuf2, Il25, ZNF510, Or52n2, Tshb, Or10a3, Tmem62, Vwa5a, Eftud2, Pik3cg, Or9q1, Zbbx, Plpp7, Susd6, Kcnh8, Dscam, Cpvl, Kifap3, Ctnnb1, Slc38a2, Sat2, Pcdha9, OR5T2, Trappc13,
Neurog2, Dppa3, Pcdha4, Med11, Bcl2l15, Nrf1, Psma8, Or5m8, Pirt, Cd36, Mtrex, Kdm4c, Cfap276, Pskh1, Arpc1b, Rbm8a, Brs3, Enpp5, Themis, Mnd1, Erp27, Dot1l, Ankle2, OR5F1, Tnks2,
Gapvd1, Plpp3, Ldoc1, Or9g4, Chga, Rps27l, Epgn, Aurkb, Mmp27, Lamtor4, Tdo2, Cby2, Tmem106a, Smim40, Ift81, Tamm41, Chchd2l2, Tspan8, Iapp, Adgrg4, Nat8, Lrrc63, LOC107987479, Asb4, Tmem71,
Polr1b, Plp1, Apbb1ip, Rmdn2, Rab3gap2, Rpl6, Spring1, Cetn1, Ypel1, Or10d3, Tor1aip2, Pcdhac1, Fbxw10, Adam20, Acot9, Fetub, Idi2, OR52E6, Pdzk1, Aqr, Klhl32, Ripply3, Nemp2, Dspp, Spcs3,
Tceal7, Ly6l, Wt1, Cd28, Or8b4, Poc1a, Clvs1, Nf1, Mrnip, OR7G1, Tnk2, Sult2a1, Itih2, Irak1bp1, Lgi3, Tgm7, Pdss1, Fam171b, Vwa8, Kcnh6, Chia1, Ckmt2, Fgb, H3-4, Polg2,
Timm22, Ccn6, Mettl9, Zc3h6, Phlpp1, Fam216b, Cngb3, Xcl1, Mpg, ZNF724, Ccnd1, Hesx1, Lyg1, Coq3, Nck2, Riok2, SPDYE21, Taf1b, Fabp5, Ptger3, Hinfp, Prps1l1, Mlxipl, Prr9, Nucks1,
Mpo, Lrrc9, Scrg1, Fut8, Bms1, Mapkap1, Ipo7, CLEC4C, Pinlyp, Alkbh1, Dclk2, HLA-DOB, OR2AP1, Or2w1, Pkd2l2, Efemp2, Csta1, Mcts1, Gse1, Lats2, Clca1, Cdkal1, Prex2, Olfm4, Rhbdd1,
Fam170a, Gadl1, Elof1, Efemp1, Txnrd3, Kera, Ndufb9, Pop5, Dnph1, Prkcsh, Gp6, Gtf2a2, Tex15, Csrnp3, Or2ag2, Ptp4a1, Hspa12b, Kat2b, Tgm3, Ace2, Cnpy2, FXYD6-FXYD2, Slc26a3, Gjd4, Bri3bp,
Hspa9, Tlr6, Hdac4, Or9i1, Col1a2, Magel2, Ppt2, Tshr, Slc35f6, Hmgcll1, Map7d3, H3Y2, Slc22a16, Inpp4a, Lypla1, Eri2, Usp25, Neb, Ston2, Spmip11, Fgl1, Cenpl, Lgr4, Clcc1, Zfp1,
Fer, Ctr9, Ube2a, Myrfl, Nlrp4e, Or52e2, KRTAP10-11, Or6c70, Ttyh2, Med27, Aars2, Copa, Zmpste24, Tfec, Lrtm3, SLC22A9, Tnfsf14, Or10g6, Agr2, Or6c75, Stpg2, Cyld, Fbxo34, Or11g2, Mlkl,
Avpr1a, Trim24, Rnft2, Barhl1, Mstn, Ndufs7, KRTAP4-12, Fcer2a, Or9q2, Rergl, Kti12, Ell2, Or6c65, Slc30a9, Akr1b10, Yipf6, Tmem33, Or6k2, St8sia4, Or4f6, OR9H1, Ttll1, Knstrn, Pmpcb, Pcbp2,
Or9k2, Fam171a1, Chct1, Dram1, Or8k3, Or13j1, Or8d2, Rnaseh2b, Zfp57, Cers2, Prdm14, Slc45a2, Dpep2, Pcdha5, Zscan5b, Thoc2, Fbxw2, Or4f17, Tanc1, Cpsf7, Mrpl1, CYP4F2, Aven, Gemin8, Rdh12,
Atp5if1, Trappc5, Fgl2, Brd3, Gstm1, Or56b2, DEFB110, Pno1, Trnt1, Tex47, Cmtr2, Ociad2, Slc52a3, Peli2, Slc25a31, Syt16, Ctsk, Tmem100, Ccdc172, Gabrg1, Phb1, Lrig3, Or4c12, Il18, Pcdhga11,
Loxl2, Cd40lg, Vwa3b, Dand5, Medag, Retn, Mogat1, Gnpnat1, Atp5po, Pigt, Tada2a, Pgghg, TCL1B, ZNF34, Zkscan7, Ogdh, Ep300, Dnaaf3, Lrcol1, Or5al1, Amigo2, Tmem213, C1ql2, Nckap1l, Or4d10,
OR8U1, Bank1, Grm5, Sucla2, CYP4F12, Chaf1a, Melk, Arl2bp, ZNF429, Hbs1l, Nkx3-1, Fbln7, Arl11, Mapre1, C4a, Pls1, Trim60, Inhca, Rfxank, Adar, Ddx3y, Ros1, Rtn4ip1, Hrnr, Tesk2,
Kifc3, Ackr4, Blzf1, Pmch, Jagn1, Il36rn, Rinl, Nyap2, H2bc4, Lsm5, Wdr20, Or10ad1, Ctso, Gpr171, Col4a3, Arap2, Rbmxl1, Bcap29, Triqk, Lpcat3, Cd55, Nfat5, Gabrr3, Dnah14, Tinagl1,
C1s1, Adra2a, Fgfr1, Get1, Adam12, Ddx19a, Tfeb, Hdgf, Stat1, Lmbrd2, Myef2, Ms4a14, Or8d1, Gon7, Or5b3, Hook2, Cops8, Gspt2, Or4k15, Tmem182, Agtpbp1, Sostdc1, Ktn1, Slc13a1, Spink5,
Snw1, Rptn, Hao1, Usp2, Stxbp3, Atp7b, Ifna7, Or51f1, Scrn1, Prrx1, Alg1, Dthd1, ZNF850, Poln, Bmx, Clec12a, Or9a4, Or1n1, Cnrip1, Gpr21, Slc9a1, BTN3A1, Mageb5, Acp3, Psd3,
Bphl, Abra, Dsg1a, Uhrf2, Cdh20, Morc3, Ogfrl1, Qrsl1, Sftpd, Ttc23, Bco2, Rcan2, Cd163, Mboat2, Afm, Sec14l2, Ankhd1, Scaf1, Cd200r1, Zar1l, Pik3c2g, Dppa4, Hsd3b1, Slc6a20b, Ngrn,
Wdr38, Cwc22, OR14C36, Ptprq, Lrguk, Golph3l, Ddi1, Slc35g1, Mtmr6, Trappc6b, Akap10, Nfu1, Hoxc12, Or4k2, Ifi44l, Spop, OR4C46, OR7G3, Slc1a3, Robo3, Eif3l, Mlh3, Cdk20, Mplkip, Phyhipl,
Ubxn4, Il11ra1, ZNF845, Ramac, Lyrm7, Slc16a4, Or4p4, Sptbn2, Cystm1, Rbm11, Rbsn, Serpinb2, Rpap1, Cul2, Qrfpr, Pparg, Ibsp, Slc22a8, Map9, Or10x1, Serpinb9, Extl1, Slc24a4, Ccnb1, Anks4b,
Pla2g4c, Bpgm, Dct, Cers6, Dmtf1, Gxylt1, OR5K2, Ccdc59, Fabp2, Lims2, Tmprss11a, Fam177a, Apobec2, Or56a4, Cwf19l1, Slc17a3, Pdcl3, Atp10b, L3mbtl4, Rnf138, Mrpl16, Or4c15, Fezf2, Cep128, Stil,
Or9a2, Ptgs1, Edn1, Lyg2, Lyplal1, Lancl2, Slc12a6, Zcchc9, Crppa, Eml6, Eef1akmt1, Ces1g, Adat3, Snx16, Fam117a, Cmc4, Liph, Erc2, Rdh16, Tbc1d1, Cdk16, Ifne, Cacna1c, Tia1, Fgf10,
Cldn12, Ccnc, Lztfl1, Srp54a, Rpsa, Csmd3, SPINK9, Snd1, Or51i1, Bdh2, Spata17, Capza1, Tars2, Frmpd4, Or6c68, Gpr75, Klrd1, Spata46, Myh3, Lmo3, Itch, TAS2R1, Zfp711, DEFB113, Pcdhgb2,
Or56b1, Oxnad1, Fbn1, Il13ra2, Psd4, Spmip5, Ca2, SLFN11, Iho1, Vsnl1, Aadacl2, Aadacl4, Abcb1b, Nhlh2, Kank3, Gp5, Clcn7, Psme4, Eif1b, Odad2, Or5d14, Cntf, Or5v1, Fstl5, Tmem92,
Chordc1, Tube1, Lypd3, Lmnb1, Cenpw, Smim31, Tmem207, Prok2, Atp6v1h, Dapk1, Gzf1, Zc3h12b, Trappc3l, Jarid2, Chrng, OR2A1, Tlr3, Or6c3, Cers3, Ppp1r15b, Zfhx4, Satl1, KRTAP13-2, Or6f1, Klhl24,
Zcchc7, Dhrs9, Esx1, Satb2, Sp8, Or10v1, Wipf2, Ercc2, Ccr5, Trmt10c, Cpa2, Zfp536, Thap1, Ankle1, Ak9, Dbr1, Rgs6, Cox5b, Chrna5, Dusp6, Stx8, Rad21l, Or4e1, Clk4, Or6c1,
Mab21l1, Aadac, Rpl37, OR5P2, Pcdhb2, Zic4, Anxa10, Gtpbp1, Nav2, Spink6, Tmem35b, Tnrc18, Shld3, OR7G2, Or56a3, Hmg20a, Or2d2, Fmr1nb, Cd302, Mrgprx1, Mest, Capsl, Bcl11b, Fer1l6, Fam204a,
Capns2, St3gal5, Dhrs7c, Ifrd1, Il1rl2, Alyref, Ormdl2, Krtap3-3, Timm17a, Wdr43, Tnfsf15, Ptar1, Tmx2, KRTAP13-3, Epcip, Plxna2, Kctd14, Ssbp3, Rgs4, Or11h4, Tfpi2, Lsm10, Elf5, PRR23B, Clhc1,
Cpt1a, S100g, Myoc, Casp1, Abhd13, Ndufa12, Artn, Galc, Sacs, Cmtm7, Mpc1, Plxdc2, Gm14569, Ccdc73, Cacng3, Ccdc107, Clec1b, Cfap95, Wdr25, Fmo4, Mars2, Slc24a1, Mx1, Mylk3, Or4l1,
Dhx34, Plppr2, CNTNAP3C, Tox4, Fcrl1, Prkcq, Sgcg, Ogn, Zbtb11, Arhgap25, Kcns1, Slc28a2, Itgbl1, Mknk1, Or5m9, Hykk, Gzmb, Dsg4, Chrna6, Sycp3, Mtmr14, Nfib, Snx9, Or5k3, Or2d3,
Evi2a, Ubap1, Tmem106c, Kcnab1, Csrp1, Ankrd40, TAS2R14, Zfp426, Pfkm, Or52m1, Gabpa, Rmi2, Tmem54, Glipr1, Zscan26, Or5b12, Hexim1, Or2v2, Trpm8, Nudt12, Plau, Havcr2, Mapk1ip1l, Rnf144b, Slc19a3,
Bub3, Schip1, Or51b4, Pde4d, REG1B, Taf7, Mterf2, Lnx1, Ccdc127, Kcna7, Cacnb2, Bpifa1, Mrps18a, Secisbp2l, Krt39, Cd300lg, Enkur, Pja1, Rpap2, Crtam, Scfd1, Cert1, Clec7a, Havcr1, Ttc33,
Ramp2, Raly, Ccdc89, Jmjd1c, Gjd2, Nxf1, Kansl1, Otub2, Catsperh, Colec11, Plpp5, Nup210l, Ascl3, Cfap299, OR4C6, Or52e4, Mypn, Cbx2, Scn11a, Cask, Phf10, KIAA1614, Kctd5, Trip13, OR8S1,
Stmp1, VN1R4, Prss37, Npvf, Dhx29, Aoah, Sema3e, TCP10L, Ndufb11, OR5L1, Akap17a, DEFB128, Copb1, Ntn4, Chd9, Rpl23a, Prdm1, Mob1b, Ccnb3, Gnptab, ZNF213, Ptprr, Styx, Gp9, Iqcb1,
Gal3st3, Gmpr2, Or2h1, SLCO1B1, Tecta, Ddx59, Mtfr2, Mrpl30, Rin3, Lrrc19, Ankrd37, Egr1, Ifi211, Rbm22, Rfx5, Dcaf17, Zfp507, Pcdha10, Cpb1, Krtap3-1, Ccdc169, Akr1e1, Fbxo46, Kdm5d, OR2AJ1,
Xrcc2, Pcdhb14, Trim61, Wdr1, Ldlr, Fabp9, Rab39b, Erlec1, Or51a7, Septin11, H4C15, Rpl22l1, Tent5d, Fuca1, OR8H3, Pbk, Klkb1, Snapc1, Rasl11a, OR4C45, Rpl27, TRIM22, DEFB136, Agbl3, Gstz1,
Lipi, Or6c76, Iqcj, Chd7, B3glct, Taar5, Apba3, Calm1, SLFN12L, ZNF44, Spink7, Klhl41, OR4X2, Tbc1d20, Mrps33, CCL21, Acsm3, Asb8, Prss2, FAM90A19, Rad9b, Atp6v0d2, Carmil2, Vps13b, Tal1,
Trpc6, Slc17a6, Ttpa, Prmt2, Bcas2, Mycl, Clip4, Adck1, SLC60A2, Dctpp1, Uchl3, Micu1, Taf9, Lpar6, Or4d5, Or2f2, OR5H15, Slc6a2, Cdc25a, Gpr141, Agbl4, TMSB4Y, Btla, Omg, Crispld1,
OR5M1, Phactr1, Scg2, Sltm, OR7E24, Actl6a, Dym, Mmp12, ZNF25, Pole2, Fkbp9, Ufc1, Ccnb2, Tmprss5, Pcdhb3, Rpf2, Huwe1, Fam240b, Clec2d, OR5W2, MS4A6A, Traf3ip2, Or10g9, Agap2, Abca5,
Nox3, VN1R5, Ivd, METTL2B, ZNF791, Klrk1, Rab19, Tysnd1, Vangl2, Slc22a14, Scn2a, Ly96, Cstf2t, Kcnj8
